Organism: Homo sapiens
Source: Probes & Drugs

Targets (5):
- AMPC: biochemical pActivity 6.2
- IMPA1 (inositol monophosphatase 1): biochemical pActivity 4.55
- MAPT (microtubule associated protein tau): biochemical pActivity 4.5
- NPSR1 (neuropeptide S receptor 1): biochemical pActivity 4.6
- RECQL (RecQ like helicase): biochemical pActivity 5.9

Compound: PD227109
